Curated Gene Ontology annotations of one organism
Evidence codes: IDA direct assay; IMP mutant phenotype

positive regulation of cell division (biological process, GO:0051781)
- D6QUQ2 (Poc1): involved in, IMP PMID:21103375

ciliary basal body (cellular component, GO:0036064)
- D6QUQ2: part of, IDA PMID:21103375

Organism: Clytia hemisphaerica
